Set: hsa-miR-339-5p
Species: Homo sapiens
Database: Harmonizome dataset MiRTarBase microRNA Targets
Link: http://mirtarbase.mbc.nctu.edu.tw/php/detail.php?mirtid=MIRT005929
Set type: microRNA
Association: target gene-microRNA associations from low-throughput or high-throughput microRNA targeting studies
Measurement: association by data aggregation

Genes (76):
- AAR2 (AAR2 splicing factor)
- ABCC1 (ATP binding cassette subfamily C member 1 (ABCC1 blood group))
- ACACA (acetyl-CoA carboxylase alpha)
- ACTN4 (actinin alpha 4)
- AKAP10 (A-kinase anchoring protein 10)
- AMBRA1 (autophagy and beclin 1 regulator 1)
- ANKRD52 (ankyrin repeat domain 52)
- BCL6 (BCL6 transcription repressor)
- BRSK1 (BR serine/threonine kinase 1)
- CBX5 (chromobox 5)
- CHMP2A (charged multivesicular body protein 2A)
- CHPF2 (chondroitin polymerizing factor 2)
- CTSD (cathepsin D)
- CYREN (cell cycle regulator of NHEJ)
- DHRS13 (dehydrogenase/reductase 13)
- DLGAP5 (DLG associated protein 5)
- EEF1A1 (eukaryotic translation elongation factor 1 alpha 1)
- EVC (EvC ciliary complex subunit 1)
- FAM219B (family with sequence similarity 219 member B)
- FUNDC2 (FUN14 domain containing 2)
- GPATCH3 (G-patch domain containing 3)
- GRK3 (G protein-coupled receptor kinase 3)
- HNRNPA1 (heterogeneous nuclear ribonucleoprotein A1)
- HNRNPDL (heterogeneous nuclear ribonucleoprotein D like)
- HNRNPF (heterogeneous nuclear ribonucleoprotein F)
- HOXD10 (homeobox D10)
- HSPA12A (heat shock protein family A (Hsp70) member 12A)
- HSPA1B (heat shock protein family A (Hsp70) member 1B)
- HSPA9 (heat shock protein family A (Hsp70) member 9)
- INPP5A (inositol polyphosphate-5-phosphatase A)
- IPMK (inositol polyphosphate multikinase)
- IPO9 (importin 9)
- KCTD2 (potassium channel tetramerization domain containing 2)
- KIF6 (kinesin family member 6)
- KRTAP12-2 (keratin associated protein 12-2)
- LBX2 (ladybird homeobox 2)
- LIMA1 (LIM domain and actin binding 1)
- MAP1S (microtubule associated protein 1S)
- MAP3K9 (mitogen-activated protein kinase kinase kinase 9)
- MAP4 (microtubule associated protein 4)
- MARS1 (methionyl-tRNA synthetase 1)
- NCSTN (nicastrin)
- NFIC (nuclear factor I C)
- NRBP1 (nuclear receptor binding protein 1)
- NSD2 (nuclear receptor binding SET domain protein 2)
- OTUD5 (OTU deubiquitinase 5)
- OTUD7B (OTU deubiquitinase 7B)
- PARP1 (poly(ADP-ribose) polymerase 1)
- PAXIP1 (PAX interacting protein 1)
- PGD (phosphogluconate dehydrogenase)
- PKMYT1 (protein kinase, membrane associated tyrosine/threonine 1)
- PLEKHG3 (pleckstrin homology and RhoGEF domain containing G3)
- POLR2E (RNA polymerase II, I and III subunit E)
- PPT1 (palmitoyl-protein thioesterase 1)
- PRDX2 (peroxiredoxin 2)
- PSAP (prosaposin)
- RAN (RAN, member RAS oncogene family)
- RAPGEF1 (Rap guanine nucleotide exchange factor 1)
- RFC5 (replication factor C subunit 5)
- RFWD3 (ring finger and WD repeat domain 3)
- RPA1 (replication protein A1)
- SMC1A (structural maintenance of chromosomes 1A)
- SOX11 (SRY-box transcription factor 11)
- SPECC1L (sperm antigen with calponin homology and coiled-coil domains 1 like)
- SSR2 (signal sequence receptor subunit 2)
- SSX2IP (SSX family member 2 interacting protein)
- SUCLG1 (succinate-CoA ligase GDP/ADP-forming subunit alpha)
- SUPT16H (SPT16 homolog, facilitates chromatin remodeling subunit)
- TCTN3 (tectonic family member 3)
- TUFM (Tu translation elongation factor, mitochondrial)
- UQCR10 (ubiquinol-cytochrome c reductase, complex III subunit X)
- USF2 (upstream transcription factor 2, c-fos interacting)
- VAPB (VAMP associated protein B and C)
- WDR46 (WD repeat domain 46)
- ZNF408 (zinc finger protein 408)
- ZNRF3 (zinc and ring finger 3)
